UBP 301
Homo sapiens, Probes & Drugs

Targets (6):
- CYP1A2 (cytochrome P450 family 1 subfamily A member 2): biochemical pActivity 4.5
- CYP2C19 (cytochrome P450 family 2 subfamily C member 19): biochemical pActivity 4.4
- CYP2D6 (cytochrome P450 family 2 subfamily D member 6 (gene/pseudogene)): biochemical pActivity 5.6
- GRIK1 (glutamate ionotropic receptor kainate type subunit 1): biochemical pActivity 5.23
- LEF: biochemical pActivity 6.1
- TSHR (thyroid stimulating hormone receptor): biochemical pActivity 4.8
